GO term: intracellular protein transport
Species: Drosophila melanogaster
Database: Gene Ontology annotations
Description: The directed movement of proteins in a cell, including the movement of proteins between specific compartments or structures within a cell, such as organelles of a eukaryotic cell.
Identifier: GO:0006886
Parent terms: is a protein transport; is a intracellular transport; part of intracellular protein localization
Child terms with annotated genes: protein import into nucleus (47); protein export from nucleus (15); protein targeting to vacuole (17); protein transport to vacuole involved in ubiquitin-dependent protein catabolic process via the multivesicular body sorting pathway (21); protein import into peroxisome membrane (3); intracellular protein transmembrane transport (54); protein transport along microtubule (5); neurotransmitter receptor transport, postsynaptic endosome to lysosome (1); endosome to plasma membrane protein transport (5); alpha helical protein insertion into mitochondrial outer membrane (3); beta barrel protein insertion into mitochondrial outer membrane (12)
Aspect: biological process
Evidence codes: IBA biological aspect of ancestor; IEA electronic annotation; IGI genetic interaction; IMP mutant phenotype; ISS sequence or structural similarity; TAS traceable author statement

Genes annotated directly (19):
- DCTN1-p150 (Dynactin 1, p150 subunit): involved in, IMP PMID:16107559
- Tsp86D (Tetraspanin 86D): involved in, IMP PMID:23091066
- WASp (WASp): involved in, IMP PMID:19543274
- Lis-1 (Lissencephaly-1): involved in, IMP PMID:16107559
- Rph (Rabphilin): involved in, IEA; ISS
- Snx27 (Sorting nexin 27): involved in, ISS
- Myo10A (Myosin 10A): involved in, IMP PMID:18045836
- l(2)gd1 (lethal (2) giant discs 1): involved in, IMP PMID:17088062
- Dred (Dctn1-related): involved in, ISS PMID:37360176
- alphaSnap (alpha Soluble NSF attachment protein): involved in, IMP PMID:17151602; IEA; IBA
- Vps26 (Vacuolar protein sorting 26): involved in, IMP PMID:18193032; IEA; IBA
- Arp3 (Actin-related protein 3): involved in, IMP PMID:19543274
- Arpc1 (Actin-related protein 2/3 complex, subunit 1): involved in, IMP PMID:19543274
- CG8841 (uncharacterized protein): involved in, ISS
- didum (dilute class unconventional myosin): involved in, IGI with crb PMID:22105348; IMP PMID:22105348
- Ran (Ran): involved in, TAS PMID:12121620
- ninaC (neither inactivation nor afterpotential C): involved in, IMP PMID:15233920
- Tsp3A (Tetraspanin 3A): involved in, IMP PMID:23091066
- Dhc64C (Dynein heavy chain 64C): involved in, IMP PMID:16107559

Genes annotated directly: involved in, IBA (48):
- CHOp24 (CHOp24)
- Rab6 (Rab6)
- Arf4 (ADP ribosylation factor 4)
- Arl5 (ADP-ribosylation factor-like 5)
- Rab5 (Rab5)
- RabX6 (RabX6)
- Rab1 (Rab1)
- Syx8 (Syntaxin 8)
- Syx4 (Syntaxin 4)
- wls (wntless)
- GAPsec (GTPase activating protein, SECIS-dependent read-through)
- CG9308 (uncharacterized protein)
- Rab18 (Rab18)
- Slh (SLY-1 homologous)
- CG31787 (uncharacterized protein)
- CG4789 (uncharacterized protein)
- Arfip (Arfaptin)
- Rab23 (Rab23)
- Arf6 (ADP ribosylation factor 6)
- car (carnation)
- RabX1 (RabX1)
- Arf1 (ADP ribosylation factor 1)
- Arl6 (ADP ribosylation factor-like 6)
- p24-2 (p24-related-2)
- eca (eclair)
- Syx17 (Syntaxin 17)
- bai (baiser)
- Arl4 (ADP ribosylation factor-like 4)
- Arfrp1 (ADP-ribosylation factor related protein 1)
- Rab14 (Rab14)
- zetaCOP (Coat Protein (coatomer) zeta)
- CG15399 (uncharacterized protein)
- Vps33B (Vacuolar protein sorting 33B)
- CG17819 (uncharacterized protein)
- CG33722 (uncharacterized protein)
- Rab32 (Rab32)
- p24-1 (p24-related-1)
- opm (opossum)
- Rop (Ras opposite)
- Rab21 (Rab21)
- CG3703 (uncharacterized protein)
- Syx6 (Syntaxin 6)
- Syx7 (Syntaxin 7)
- loj (logjam)
- Rab19 (Rab19)
- PICK1 (Protein interacting with C kinase 1)
- Vps45 (Vacuolar protein sorting 45)
- Arl1 (ADP ribosylation factor-like 1)

Genes annotated directly: involved in, IEA (65):
- alphaCOP (Coat Protein (coatomer) alpha)
- AP-1-2beta (Adaptor Protein complex 1/2, beta subunit)
- AP-1gamma (Adaptor Protein complex 1, gamma subunit)
- AP-1mu (Adaptor Protein complex 1, mu subunit)
- AP-1sigma (Adaptor Protein complex 1, sigma subunit)
- AP-2alpha (Adaptor Protein complex 2, alpha subunit)
- AP-2mu (Adaptor Protein complex 2, mu subunit)
- AP-2sigma (Adaptor Protein complex 2, sigma subunit)
- Apl (Apollo)
- Arts (Artemis)
- beta'COP (Coat Protein (coatomer) beta')
- betaCOP (Coat Protein (coatomer) beta)
- btsz (bitesize)
- cdm (cadmus)
- CG13426 (uncharacterized protein)
- CG13887 (uncharacterized protein)
- CG8176 (uncharacterized protein)
- CG8219 (uncharacterized protein)
- CG8860 (uncharacterized protein)
- Chc (Clathrin heavy chain)
- Clc (Clathrin light chain)
- cm (carmine)
- Cog3 (Component of oligomeric golgi complex 3)
- Cog7 (Component of oligomeric golgi complex 7)
- Cse1 (Chromosome segregation 1)
- deltaCOP (Coat Protein (coatomer) delta)
- dor (deep orange)
- ebo (ellipsoid body open)
- emb (embargoed)
- Fs(2)Ket (Female sterile (2) Ketel)
- g (garnet)
- gammaCOP (Coat Protein (coatomer) gamma)
- Gga (Golgi-localized, gamma-adaptin ear containing, ARF binding protein)
- Impbeta11 (Importin beta11)
- Ipo9 (Importin 9)
- lt (light)
- mge (maggie)
- msk (moleskin)
- Nup214 (Nucleoporin 214kD)
- or (orange)
- p115 (p115)
- Pat1 (Protein interacting with APP tail-1)
- Ranbp16 (Ranbp16)
- Ranbp21 (Ranbp21)
- rb (ruby)
- Rep (Rab escort protein)
- Rim (Rab3 interacting molecule)
- Sar1 (Secretion-associated Ras-related 1)
- Sec15 (Secretory 15)
- Sec23 (Secretory 23)
- Sec24AB (Secretory 24AB)
- Sec24CD (Secretory 24CD)
- Sec61beta (Sec61 beta subunit)
- Sec61gamma (Sec61 gamma subunit)
- Snapin (SNAP associated protein)
- SrpRalpha (Signal recognition particle receptor alpha)
- stnB (stoned B)
- Tnpo (Transportin)
- Tnpo-SR (Transportin-Serine/Arginine rich)
- Tom20 (Translocase of outer membrane 20)
- tomboy20 (tomboy20)
- Vps16A (Vacuolar protein sorting 16A)
- Vps39 (Vacuolar protein sorting 39)
- Vps8 (Vacuolar protein sorting 8)
- Vti1a (Vesicle transport through interaction with t-SNAREs 1a)

Genes annotated directly: involved in, IEA; IBA (9):
- Syx5 (Syntaxin 5)
- Syx1A (Syntaxin 1A)
- gammaSnap2 (gamma Soluble NSF attachment protein 2)
- Vps16B (Vacuolar protein sorting 16B)
- Syx16 (Syntaxin 16)
- CG4074 (uncharacterized protein)
- Rich (RIC1 homolog)
- Syx13 (Syntaxin 13)
- gammaSnap1 (gamma Soluble NSF attachment protein 1)

Further genes annotated to more specific terms (138):
alphaKap4, BicD, blp, CG10286, CG10920, CG10950, CG11779, CG12379, CG13926, CG1409, CG14712, CG1724, CG32137, CG32267, CG32727, CG34200, CG42390, CG43711, CG4520, CG5498, CG6454, CG6878, CG7382, CG7394, CG7639,
CG8004, CG8206, CG8531, CG9393, Chmp1, CHMP2B, Clbn, Gp210, Grip, Hph, Hrs, Hsc70-5, Kap-alpha1, Kap-alpha3, Karybeta3, Klp64D, Lerp, lsn, mbo, Mgtor, Mon1, mon2, mop, Mtch, Mvb12,
Ntf-2, Ntf-2r, Nup107, Nup133, Nup153, Nup154, Nup160, Nup188, Nup205, Nup35, Nup358, Nup50, Nup54, Nup62, Nup75, Nup93-1, Nup93-2, Nup98-96, p, Pen, Pex1, Pex10, Pex12, Pex13, Pex14,
Pex16, Pex19, Pex2, Pex3, Pex5, Pex6, Pex7, Pi3K59F, Rab35, Ran-like, RanBP3, RanGAP, Rcc1, rempA, Ripalpha, Roe1, scrib, Sec13, Sec5, Sec61alpha, Sec63, Sec71, shrb, Sil1, Srp14,
Srp54k, Stam, Su(dx), Tim10, Tim17a1, Tim17a2, Tim17b, Tim17b1, Tim17b2, Tim23, Tim9a, Tom40, Tom7, Tom70, tomboy40, TRAM, Trp1, TSG101, ttm2, ttm3, ttm50, Uvrag, Vhl, Vps13, Vps13B,
Vps15, Vps2, Vps20, Vps24, Vps25, Vps28, Vps35, Vps36, Vps37B, Vps4, Vps60, Vsp37A, Vta1
